Gene list: Main olfactory bulb, inner plexiform layer
Species: Mus musculus
Database: Enrichr library Allen Brain Atlas
Set type: genes expressed above or below the brain average in a brain structure
Resource: http://www.brain-map.org/

Up-regulated or higher (301):
6430548M08Rik, Abcd3, Abl2, Ablim3, Acvr2b, Adamts19, Adamts5, Adcy8, Adgrf4, Adra1a, Akap13, Alk, Alx3, Ampd2, Ankdd1b, Ankrd23, Ankrd34c, Ankrd45, Ano4, Ano6, Apc, Apol6, Apold1, Art1, Bace2,
Bard1, Brcc3, C11ORF96, C15ORF27, C16ORF95, C17ORF58, C1d, C1ORF234, Cacng5, CALML5, Cand2, Capn6, Cask, Casp2, Ccdc134, Ccdc33, Ccl11, Ccl24, Ccnl1, Ccr3, Cd300a, Cd300lg, Cdcp1, Cdh4, Cdhr1,
Cdhr5, Cdkn1a, Cdkn1b, Ceacam1, Cemip2, Ces5a, Chml, Chsy1, Cimap1c, Cldn5, Cldn7, Cln6, Ccr4, Col24a1, Cpa6, Crhr1, Csdc2, Csn2, Ctbp2, Ctdsp1, CXORF23, CXORF66, Ahrr, CYP2J2, Dact1,
Dcx, Decr1, Dennd2b, Deptor, Derl3, Hrh2, Disp3, Dkk4, Dll1, Dlx2, Dlx6, Dmrtc2, Dock10, Dpys, Eomes, Epgn, Ern1, Fabp7, Fam135a, Fam184a, Fam20c, Fbn2, Fcrla, Fgf8, Filip1l,
Fn1, Fosb, Foxs1, Frzb, Fstl5, Gabrr2, Galnt4, Garin2, Gcnt1, Gdpd4, Gjd2, Gli3, Gnai3, Gng4, Golga4, Gpsm1, Grip2, Hbp1, Hcn4, Hey2, Heyl, Hmgxb4, Hoxa10, Hspb3, Hycc1,
Idh2, Ift140, Igsf3, Il1b, Il1rn, Impdh1, Inhba, Insyn2a, Ipo13, Iqsec3, Itga6, Kank3, Kcnb2, Kctd21, Kdm6a, Kitl, Klhl5, Krt14, Lama3, Lancl3, Lgr4, Lgr5, Lgr6, Lix1, Lonrf3,
Lrch2, Lrp8, Lrrc10, Lrrc55, Ltbp2, Ly86, Mageh1, Map3k1, Med11, Hgf, Metap1d, Mitf, Mpeg1, Mtor, Mxd3, Nav1, Nfatc2ip, Nherf4, Nipbl, Nlrp9b, Nmb, Nos2, Npffr2, Nphp1, Npr1,
Ntn3, Ntn4, Nudt16, Omp, Or10p1, Or10w1, Or6f1, Osr2, Otop2, Otud6a, Pacsin2, Patl1, Pax6, Pbx3, Pcbp3, Pcdh18, Pcdhb12, Pcdhga9, Pde1c, Penk, Pgap1, Phf2, Phf6, Pitpnm3, Pkn2,
Pla2g2e, Plcb2, Plekha2, Plscr4, Plxna3, Ppfibp1, Ppm1j, Ppp3cc, Prim1, Prokr2, Prss36, Prss45, Prune2, Ptbp1, Ptpro, Pygl, R3hdml, Rac2, Rasa2, Rasa4, Raver2, Reg3g, Rgr, Rhobtb3, Rsad2,
Rspo3, S1pr3, Sack1b, Sall1, Sall3, Sash1, Scgn, Scn10a, Scyl2, Sebox, Sec24c, Selp, Sema3c, Sema3d, Sema6a, Sema6c, Sertad4, Slc16a8, Slc22a3, Slc2a4, Slc9a5, Slc9a9, SLCO1B3, Sntg2, Snx24,
Sox4, Sp8, St6galnac3, Stxbp3, Syk, Syt10, Syt6, Tab1, Tbx2, Tbx21, Tbx6, Th, Tjp1, Tm7sf3, Tmem168, Tmem40, Tmod3, Tnfaip8, Tnxb, TP53BP2, Trdn, Trim24, Trpm5, Tspan15, Tspan4,
Tssk4, Tubgcp4, Txnrd3, Uba7, Ube2e3, Vamp2, Vamp7, Vipr2, VN1R4, Vsig2, Wiz, Wnt3, Wnt5a, Xrcc3, Yes1, Zbtb7c, Zdhhc11, Zdhhc18, Zfp143, Zfp407, Zfp516, Zfp609, Zfp711, ZNF275, ZNF688,
Zscan12

Down-regulated or lower (300):
Abca2, Abca3, Abhd14b, Acot13, Acsl1, Acsl3, Acta1, Actr10, Actr3, Adam15, Adam23, Adgrl2, Agrn, Akr1e1, Akr7a5, Alcam, Anapc4, Ankrd24, Anln, Apbb1ip, Armc9, Arrdc3, Asl, Atp5if1, Aurka,
B3GNT1, B4galt3, Bcap31, Bcl2l2, Bend6, C2ORF43, C4ORF50, Cab39l, Cabp7, Hpca, Cacna2d3, Calb1, Ccdc136, Cd99l2, Cdc16, Cdh7, Cer1, Chchd4, Chid1, Chl1, Chrna4, Cmtm4, Cnr1, Cog7, Cox7a2l,
Cpeb2, Cr1l, Csrp1, Cys1, Dab2ip, Dad1, Dbnl, Dip2a, Donson, Dop1b, Dscam, Dtnb, Dusp26, Dync1li2, Dynlrb1, E2f3, E2f6, Ece2, Ecel1, Edf1, Eef2, Eif2b1, Eif3g, Eif3i, Eml2,
Endod1, Enpp5, Epha8, Ephb1, Ephb2, Ephb6, Esd, Etfa, FAM127C, Fam135b, Fam20b, Fam98c, Fgf9, Flnb, Flot2, Frmd5, Fzr1, G3bp2, Gabbr2, Gltp, Gmfb, Gmppa, Gnas, Gng11, Gng2,
Gnpat, Gpr137, Gpr37, Gprin3, Gps1, Gramd1a, Gsk3b, Guk1, H2az1, Hdac8, Hdlbp, Herc2, Hgsnat, Hmox2, Hmx3, Hoxd9, Hspb7, Hspb8, Hspbp1, Hspd1, Hsph1, Htr1b, Htr2c, Ids, Isca1,
Itfg1, Jund, Kazn, Kcnab1, KIAA0020, KIAA0930, Kif22, Kif5c, Kifc2, Klc2, Klf7, Klhl26, Kndc1, Leprotl1, Lmtk3, LOC100129361, Lonp2, Maea, Map4k2, Mapk11, Mapk9, Mcam, Megf8, Mfsd6, Mib2,
Mkln1, Mphosph6, Mpi, Mpnd, Mrpl20, Mrpl35, Mag, Mycbp2, Nae1, Nap1l2, Ncald, Ncaph2, Ndn, Ndufa12, Ndufb8, Ndufs8, Ndufv2, Nefl, Nit2, Nmnat2, Nol12, Npas1, Npdc1, Nsg1, Nudc,
Nudt11, Ogfod1, Ola1, Olfm2, Omg, Oprk1, Oprl1, Otx2, P4htm, Pafah1b1, Pak3, Pcsk1n, Pcyox1, Pdcl3, Pdha1, Pex5l, Pglyrp1, Pgm2l1, Pink1, Plscr3, Poglut1, Prkag2, Prox1, Psma6, Psmb1,
Pstpip2, Ptprcap, Pttg1, Pvalb, Rab24, Rab27b, Rab6b, Ran, Ranbp1, Rbms3, Reep5, Resp18, Rnf130, Rph3a, Rpl10, Rpl26, Rpl6, Rpn1, Rps11, Rps15, Rps23, Rps24, RPS4Y1, Rps6, Rps7,
Rps8, Rragb, Scn4b, Sema4f, Sez6l2, Sfn, Sgk1, Sin3b, Six3, Skp1, Slc24a2, Slc25a11, Slc25a33, Slc30a9, Slc39a14, Slc6a15, Slc72a1, Slit2, Smarca2, Sncb, Specc1, Spint2, Spock1, Spryd3, Ssbp3,
Ssh3, Sst, St8sia3, Stat5a, Stau2, Stim1, Stmn3, Stmn4, Stoml2, Sucla2, Suclg1, Sult4a1, Sumo1, Syngr2, Syt2, Tafa5, Tagln3, Tapt1, Tcf25, Telo2, Terf2ip, Timm8b, Tm2d3, Tmeff1, Tmx2,
Tor1aip2, Tppp3, Tprg1l, Trabd, Trim3, Trim32, Tro, Tspan6, Ttyh2, Ubfd1, Ubr4, Uchl1, Uhmk1, Usp33, Usp9x, Vapb, Vat1l, Vdac3, Vti1b, Wipf2, Wnt9a, Zdbf2, Zdhhc20, ZNF358, ZNF483
